GO term: monoatomic anion transmembrane transporter activity
Species: Xenopus tropicalis
Database: Gene Ontology annotations
Description: Enables the transfer of a negatively charged ion from one side of a membrane to the other.
Identifier: GO:0008509
Synonyms: anion transporter activity
Parent terms: is a monoatomic ion transmembrane transporter activity
Child terms with annotated genes: monoatomic anion channel activity (52); folate:monoatomic anion antiporter activity (1); chloride transmembrane transporter activity (87); iodide transmembrane transporter activity (2); monoatomic anion:monoatomic cation symporter activity (31); bicarbonate:monoatomic anion antiporter activity (12)
Aspect: molecular function
Evidence codes: IEA electronic annotation

Genes annotated directly: enables, IEA (9):
slc4a1, slc4a10, slc4a2, slc4a3, slc4a4, slc4a5, slc4a7, slc4a8, slc4a9

Further genes annotated to more specific terms (96):
gabrb2 lrrc8e slc18a1.3 clcn3 glra1 slc18a1.4 best3 clcnkb slc26a1 mfsd8 glra2 slc12a8 gabrb3 cftr pacc1 slc18a1.8 slc6a8 best2 clcnka slc26a5 slc39a14 ttyh2 slc12a2 slc12a5 slc26a3.2
LOC116412401 gabra1 slc18a1.5 best4 ttyh3 XB22062446 slc26a2.2 LOC100498108 slc6a12 clca1.3 slc12a4 slc26a10 XB5944457 slc26a6 slc26a4l clcn5 clca2 ano2 ano1 slc6a2 slc6a4 slc6a8l ttyh1 slc5a5 clcn4
slc26a3 clca1 LOC100496398 glra3 slc6a1 LOC100488828 slc26a2 slc12a3 slc17a7 clcn7 slc6a6 XB5799637 gabrb1 gabrp slc12a1 slc19a1 slc18a1.7 tmem87b LOC105947015 elf2 best1 slc26a4.3 clcn6 clcn1 slc12a6
slc12a9 slc26a7 slc18a2 slc12a3l clcc1 slc18a1 vdac3 tmc4 vdac1 LOC101732756 lyl1 slc6a3 gpr89b gabrg2 clca1.2 clca4 vdac2 glrb LOC100487926 slc6a11 clcn2
